Leydig cell differentiation
Mus musculus, Gene Ontology annotations

The process in which a relatively unspecialized cell acquires specialized structural and/or functional features of a Leydig cell. A Leydig cell is a testosterone-secreting cell in the interstitial area, between the seminiferous tubules, in the testis.

Identifier: GO:0033327
Parent terms: is a developmental process involved in reproduction; is a cell differentiation; part of male gonad development
Aspect: biological process
Evidence codes: IEA electronic annotation; IGI genetic interaction; IMP mutant phenotype; ISO sequence orthology

Genes annotated directly (13):
- Dhh (desert hedgehog): acts upstream of or within, IMP PMID:12050120; IGI with Sf1 (occurs in testis; results in acquisition of features of Leydig cell) PMID:17495005; IGI with Sf1 (occurs in germ cell of testis; results in acquisition of features of Leydig cell) PMID:17495005
- Pdgfra (platelet derived growth factor receptor, alpha polypeptide): acts upstream of or within, IMP PMID:19056881
- Ccnd1 (cyclin D1): involved in, ISO; IEA
- Ar (androgen receptor): acts upstream of or within, IMP (results in acquisition of features of Leydig cell) PMID:19574395
- Sf1 (splicing factor 1): acts upstream of or within, IGI with Dhh (occurs in testis; results in acquisition of features of Leydig cell) PMID:17495005; IGI with Dhh (occurs in germ cell of testis; results in acquisition of features of Leydig cell) PMID:17495005
- Nr3c1 (nuclear receptor subfamily 3, group C, member 1): involved in, ISO
- Amh (anti-Mullerian hormone): involved in, IMP PMID:9435237
- Map7 (microtubule-associated protein 7): acts upstream of or within, IMP (results in acquisition of features of Leydig cell) PMID:10837026
- Nr0b1 (nuclear receptor subfamily 0, group B, member 1): acts upstream of or within, IMP (occurs in testis) PMID:11564714
- Plekha1 (pleckstrin homology domain containing A1): acts upstream of or within, IMP PMID:19056881
- Tmf1 (TATA element modulatory factor 1): acts upstream of or within, IMP PMID:23000399
- Sgpl1 (sphingosine phosphate lyase 1): acts upstream of or within, IMP PMID:19056881
- Nkx2-1 (NK2 homeobox 1): acts upstream of or within, IMP (occurs in Leydig cell; results in acquisition of features of Leydig cell) PMID:12399445
